Acitretin
Homo sapiens, DSigDB

Evidence: PubChem bioassay activity

Targets (9):
- CYP19A1 (cytochrome P450 family 19 subfamily A member 1)
- ESR1 (estrogen receptor 1): Potency 0.4731 uM; ER Potency (uM) 1.43968 uM; Potency 4.2527 uM; Ratio Potency (uM) 6.73341 uM
- GMNN (geminin DNA replication inhibitor): Potency 8.1995 uM; Potency 26.6086 uM
- KAT2A (lysine acetyltransferase 2A): Potency 22.3872 uM; Potency 25.1189 uM
- MAPT (microtubule associated protein tau): Potency 25.1189 uM
- PLA2G7 (phospholipase A2 group VII)
- PLK1 (polo like kinase 1): Potency 29.9349 uM
- USP1 (ubiquitin specific peptidase 1): Potency 50.1187 uM
- VDR (vitamin D receptor): Potency 44.6684 uM
